GDP binding
Mus musculus, Gene Ontology annotations

Binding to GDP, guanosine 5'-diphosphate.

Identifier: GO:0019003
Parent terms: is a guanyl ribonucleotide binding; is a anion binding
Aspect: molecular function
Evidence codes: IBA biological aspect of ancestor; IDA direct assay; IEA electronic annotation; ISO sequence orthology; ISS sequence or structural similarity

Genes annotated directly (7):
- Dnm1 (dynamin 1): enables, IDA PMID:20428113
- Iigp1 (interferon inducible GTPase 1): enables, IDA PMID:12732635
- Arl3 (ADP-ribosylation factor-like 3): enables, IDA PMID:15979089; ISO; IEA
- Arl2 (ADP-ribosylation factor-like 2): enables, IDA PMID:15979089
- Ucp2 (uncoupling protein 2 (mitochondrial, proton carrier)): enables, IDA PMID:25127353
- Rasef (RAS and EF hand domain containing): enables, IBA; ISO
- Rhob (ras homolog family member B): enables, IDA PMID:8939998

Genes annotated directly: enables, ISO (20):
- 1700009N14Rik (RIKEN cDNA 1700009N14 gene)
- Arf1 (ARF GTPase 1)
- Eif2b1 (eukaryotic translation initiation factor 2B, subunit alpha)
- Gbp2 (guanylate binding protein 2)
- Gbp2b (guanylate binding protein 2b)
- Kras (Kras proto-oncogene, GTPase)
- Nme2 (NME/NM23 nucleoside diphosphate kinase 2)
- Prps1 (phosphoribosyl pyrophosphate synthetase 1)
- Prps1l3 (phosphoribosyl pyrophosphate synthetase 1-like 3)
- Prps2 (phosphoribosyl pyrophosphate synthetase 2)
- Rab29 (RAB29, member RAS oncogene family)
- Rab40c (Rab40C, member RAS oncogene family)
- Rab7 (RAB7, member RAS oncogene family)
- Rasl2-9 (RAS-like, family 2, locus 9)
- Rhoa (ras homolog family member A)
- Septin5 (septin 5)
- Srp54a (signal recognition particle 54A)
- Srp54c (signal recognition particle 54C)
- Suclg1 (succinate-CoA ligase, GDP-forming, alpha subunit)
- Suclg2 (succinate-Coenzyme A ligase, GDP-forming, beta subunit)

Genes annotated directly: enables, ISS; IEA; ISO (27):
Gnai3 Nme3 Rab10 Rab11b Rab14 Rab17 Rab18 Rab21 Rab27a Rab27b Rab2a Rab31 Rab35 Rab4a Rab5a Rab5b Rab5c Rab8a Rab8b Rab9 Rab9b Rap1b Rhot2 Rragc Rragd
Rras Trim23

Genes annotated directly: enables, ISS; ISO (5):
- Gnai1 (G protein subunit alpha i1)
- Rab12 (RAB12, member RAS oncogene family)
- Rab22a (RAB22A, member RAS oncogene family)
- Rab28 (RAB28, member RAS oncogene family)
- Rhot1 (ras homolog family member T1)

Genes annotated directly: enables, ISO; IEA (5):
Ucp1, Ran, Rheb, Mief1, Pck1

Genes annotated directly: enables, IEA; ISO (12):
- Arf6 (ARF GTPase 6)
- Arl8b (ADP-ribosylation factor-like 8B)
- Dync1li1 (dynein cytoplasmic 1 light intermediate chain 1)
- Gem (GTP binding protein overexpressed in skeletal muscle)
- Hras (Hras proto-oncogene, GTPase)
- Nme1 (NME/NM23 nucleoside diphosphate kinase 1)
- Rab3b (RAB3B, member RAS oncogene family)
- Rala (Ras like proto-oncogene A)
- Ralb (Ras like proto-oncogene B)
- Rap2a (RAS related protein 2a)
- Rap2b (RAP2B, member of RAS oncogene family)
- Rap2c (RAP2C, member of RAS oncogene family)
